Organism: Mus musculus
Source: Enrichr library KOMP2 Mouse Phenotypes 2022
Set type: genes associated with a phenotype
Resource: https://www.mousephenotype.org/

Genes (21):
Abhd17c Ccnb1 Chd5 Chsy1 Cwc22 Erf Fndc3b Khsrp Lrrtm2 Maf Naa38 Nt5e Rnase11 Rxfp2 Sbf1 Slc3a1 Spata46 Spz1 Stag1 Trappc1 Ttc1

Gene set: Urinary Bladder Obstruction (MP:0009552)
